MYO3A
Homo sapiens, Harmonizome dataset Pathway Commons Protein-Protein Interactions

myosin IIIA. The protein encoded by this gene belongs to the myosin superfamily. Myosins are actin-dependent motor proteins and are categorized into conventional myosins (class II) and unconventional myosins (classes I and III through XV) based on their variable C-terminal cargo-binding domains. Class III myosins, such as this one, have a kinase domain N-terminal to the conserved N-terminal motor domains and are expressed in photoreceptors. The protein encoded by this gene plays an important role in hearing in humans. Three different recessive, loss of function mutations in the encoded protein have been shown to cause nonsyndromic progressive hearing loss. Expression of this gene is highly restricted, with the strongest expression in retina and cochlea. [provided by RefSeq, Jul 2008] (NCBI Entrez Gene Database, 53904)

Link: http://www.ncbi.nlm.nih.gov/gene/53904
Set type: interacting protein
Association: protein-protein associations from low-throughput or high-throughput protein-protein interaction data
Measurement: association by data aggregation

Genes (12):
ACTC1, MYLK, TGFBR1, ACTG1, ACTA1, MYLK2, MYZAP, ACTBL2, MYLK3, ACTB, ACTA2, ACTG2
